epithelial cell proliferation involved in lung morphogenesis
Homo sapiens, miEAA, miRPathDB GO Biological process mature

microRNAs (1):
hsa-miR-199a-5p
